Organism: Homo sapiens
Source: miEAA, miRTarBase mature

microRNAs (1):
hsa-miR-193b-3p

microRNA set: EFS
